Cell type: Cytotoxic T cell, Pancreas, Pancreatic cancer
Species: Mus musculus
Database: CellMarker 2.0
Cell Ontology: CL:0000910
Papers: Identification of Functional Heterogeneity of Carcinoma-Associated Fibroblasts with Distinct IL-6 Mediated Therapy Resistance in Pancreatic Cancer. Cancer discovery 2022 (PMID 35348629)
Tissue: Pancreas
Condition: Pancreatic cancer

Marker genes (2):
- Cd3e (CD3 antigen, epsilon polypeptide): reported as CD3; experiment (PMID 35348629)
- CD8: experiment (PMID 35348629)
